Geranylgeranyl pyrophosphate
Homo sapiens, DSigDB

Evidence: text mining of abstracts

Genes named with it (10):
- FES (FES proto-oncogene, tyrosine kinase): PMID 23311903, 23729351, 24151908, 23906022, 20457823, 20012370
- MAPK3 (mitogen-activated protein kinase 3): PMID 21803026, 24212635, 21292498, 21052011, 24490900
- ACKR5 (atypical chemokine receptor 5): PMID 24028188, 23794630, 22683903, 22815786, 22815786, 20136831
- CASP3 (caspase 3): PMID 19932975, 23085435, 20427495, 23449454, 24209962, 19683239
- RAC1 (Rac family small GTPase 1): PMID 24028188, 23411415, 21823057, 20814828, 21907187
- POMC (proopiomelanocortin): PMID 20730526, 24796858, 20722615, 24146616, 24527738, 21918126
- OPTN (optineurin): PMID 19595352, 21826199, 23555637, 19626588, 20103566, 22815786
- ROCK1 (Rho associated coiled-coil containing protein kinase 1): PMID 20378830, 21052830, 21700485, 22922248, 21844074, 20506142
- IL6 (interleukin 6): PMID 22922248, 22922248, 23555637, 22683903, 20136831
- ABCA1 (ATP binding cassette subfamily A member 1): PMID 21633866, 22960596, 20083572, 23354132, 21034810, 21034810
